Organism: Rattus norvegicus
Source: Gene Ontology annotations
Aspect: molecular function
Evidence codes: IBA biological aspect of ancestor; IDA direct assay; IEA electronic annotation; IMP mutant phenotype; ISO sequence orthology; ISS sequence or structural similarity

Genes annotated directly (23):
- Abcc9 (ATP binding cassette subfamily C member 9): contributes to, ISO
- Kcne2: contributes to, IDA PMID:10219239; ISO
- Kcnh2: enables, IDA PMID:11212207; IDA PMID:15677682; IDA PMID:9664620; IBA; 1 more
- Kcnh3: enables, IDA PMID:9824707; IEA; ISO
- Kcnh4: enables, IEA
- Kcnh6: enables, IDA PMID:15677682; IDA PMID:9390998; IBA; IEA
- Kcnh7: enables, IDA PMID:11212207; IDA PMID:15677682; IBA; IEA; 1 more
- Kcnj1: enables, IMP PMID:16906771; IMP PMID:9015377; IDA PMID:9486652; IEA; 1 more
- Kcnj10: contributes to, IBA | enables, IEA; ISO
- Kcnj11: contributes to, IBA | enables, IEA; ISO
- Kcnj12: contributes to, IBA | enables, IEA; ISS; ISO
- Kcnj13: contributes to, IBA | enables, IEA; ISS; ISO
- Kcnj14: enables, IDA PMID:9592090; IEA
- Kcnj15: enables, IDA PMID:11804844; IEA
- Kcnj16: contributes to, IBA | enables, IEA; ISO
- Kcnj2: enables, IDA PMID:7603835; IDA PMID:9486652; IEA; ISS; 1 more
- Kcnj3: contributes to, IBA; IEA; ISO | enables, IEA
- Kcnj4: enables, IDA PMID:7624316; IDA PMID:7796907; IEA; ISO
- Kcnj5: contributes to, ISO | enables, IDA PMID:7877685; IEA; ISO
- Kcnj6: enables, IDA PMID:7601286; IDA PMID:9486652; IEA; ISO
- Kcnj8: contributes to, IBA; IEA; ISO | enables, IEA
- Kcnj9: contributes to, IBA | enables, IEA
- Kcnn4: enables, IDA PMID:21463632

Genes annotated directly: enables, ISO (4):
Kcnn2, Kcnn3, Kcnk1, Kcnn1

Shown not to apply (1):
- Kcnh2 : enables, ISO

GO term: inward rectifier potassium channel activity
Enables the transmembrane transfer of a potassium ion by an inwardly-rectifying voltage-gated channel. An inwardly rectifying current-voltage relation is one where at any given driving force the inward flow of K+ ions exceeds the outward flow for the opposite driving force. The inward-rectification is due to a voltage-dependent block of the channel pore by a specific ligand or ligands, and as a result the macroscopic conductance depends on the difference between membrane voltage and the K+ equilibrium potential rather than on membrane voltage itself.
Identifier: GO:0005242
Synonyms: Kir channel activity
Parent terms: is a voltage-gated potassium channel activity; is a ligand-gated monoatomic cation channel activity
Child terms with annotated genes: ATP-activated inward rectifier potassium channel activity (3); G-protein activated inward rectifier potassium channel activity (4)
